Organism: Homo sapiens
Source: miEAA, GO Annotations indirect mature

microRNAs (51):
hsa-miR-200a-3p, hsa-miR-181a-5p, hsa-miR-98-5p, hsa-miR-891a-3p, hsa-miR-4255, hsa-miR-744-5p, hsa-miR-150-3p, hsa-miR-101-3p, hsa-miR-142-3p, hsa-miR-375-3p, hsa-miR-331-3p, hsa-miR-875-5p, hsa-miR-124-3p, hsa-miR-520h, hsa-miR-34a-3p, hsa-miR-2113, hsa-miR-3144-3p, hsa-miR-155-5p, hsa-miR-200a-5p, hsa-miR-3973, hsa-miR-3688-5p, hsa-miR-122b-5p, hsa-miR-4765, hsa-miR-3658, hsa-miR-34b-5p,
hsa-miR-548l, hsa-miR-30a-5p, hsa-miR-4474-3p, hsa-miR-5586-3p, hsa-miR-183-3p, hsa-miR-34a-5p, hsa-miR-221-3p, hsa-miR-532-3p, hsa-miR-7856-5p, hsa-miR-31-5p, hsa-miR-8062, hsa-miR-506-5p, hsa-miR-3162-3p, hsa-miR-7108-5p, hsa-miR-1226-3p, hsa-miR-885-5p, hsa-miR-320a-3p, hsa-miR-607, hsa-miR-370-3p, hsa-miR-624-3p, hsa-miR-7849-3p, hsa-miR-214-3p, hsa-miR-512-5p, hsa-miR-34c-3p, hsa-miR-5010-3p,
hsa-miR-520g-3p

microRNA set: negative regulation of mitotic cell cycle, embryonic (GO:0045976)
